familial temporal lobe epilepsy 7
Danio rerio, Alliance of Genome Resources disease annotations

A temporal lobe epilepsy characterized by autosomal dominant inheritance of focal seizures with prominent auditory symptoms and that has material basis in heterozygous mutation in the RELN gene on chromosome 7q22.

Identifier: DOID:0060751
Synonyms: ETL7
Parent terms: is a autosomal dominant disease; is a temporal lobe epilepsy
Evidence codes: IEA electronic annotation

Associated genes (1):
- reln (reelin): implicated via orthology, IEA based on RELN (Hsa)
